Organism: Homo sapiens
Source: Harmonizome dataset ENCODE Transcription Factor Binding Site Profiles (part 1 of 3)
Set type: transcription factor binding site profile
Association: gene-transcription factor binding site profile associations by binding of transcription factor near transcription start site of gene in cell line
Measurement: transcription factor DNA-binding by ChIP-seq

Genes (6422):
AAAS, AAGAB, AAK1, AAMDC, AAMP, AAR2, AARS1, AARS2, AASDH, AATF, ABCA11P, ABCA12, ABCA15P, ABCA17P, ABCA3, ABCA7, ABCB10, ABCB6, ABCB8, ABCC1, ABCC2, ABCC3, ABCD3, ABCD4, ABCE1,
ABCF2, ABCF3, ABCG1, ABCG2, ABHD10, ABHD12, ABHD14A, ABHD14A-ACY1, ABHD14B, ABHD15, ABHD2, ABHD4, ABI2, ABITRAM, ABL1, ABLIM1, ABT1, ABTB1, ABTB2, ABTB3, ACAA1, ACAA2, ACACA, ACAD10, ACAD9,
ACADSB, ACADVL, ACBD4, ACBD5, ACBD6, ACCS, ACD, ACE, ACIN1, ACLY, ACO2, ACOT13, ACOT2, ACOT9, ACOX1, ACP2, ACP6, ACSL3, ACTB, ACTG1, ACTMAP, ACTN3, ACTN4, ACTR1A, ACTR1B,
ACTR2, ACTR3, ACTR6, ACY1, ACYP2, ADA, ADAM10, ADAM17, ADAM19, ADAMTS10, ADAR, ADAT1, ADAT2, ADCK1, ADCK5, ADCY3, ADCY9, ADD2, ADGRA3, ADGRF3, ADGRF4, ADGRG6, ADH5, ADI1, ADISSP,
ADK, ADM, ADNP, ADNP2, ADO, ADORA3, ADPGK, ADPRM, ADPRS, ADRA1B, ADRM1, ADSL, ADSS1, ADSS2, AEBP2, AEN, AFAP1, AFF1, AFF4, AFG1L, AFG2A, AFG3L2, AFMID, AFTPH, AGA,
AGAP1, AGAP11, AGBL2, AGBL3, AGBL5, AGFG1, AGGF1, AGO2, AGPAT1, AGPAT4, AGR2, AGTRAP, AHCY, AHCYL1, AHCYL2, AHI1, AHI1-DT, AHNAK, AHNAK2, AHSA1, AHSA2P, AIDA, AIFM1, AIFM2, AIMP2,
AIP, AJM1, AJUBA, AKAP1, AKAP8, AKR1A1, AKR1B1, AKR1B15, AKR1C1, AKR1C2, AKR1C3, AKR1C4, AKT1S1, AKT2, AKT3, AKTIP, ALAD, ALCAM, ALDH16A1, ALDH2, ALDH3A1, ALDH3A2, ALDH3B1, ALDH4A1, ALDH6A1,
ALDH7A1, ALDOA, ALG10, ALG10B, ALG13, ALG2, ALG3, ALG5, ALG8, ALKBH1, ALKBH2, ALKBH3, ALKBH4, ALKBH5, ALKBH6, ALOXE3, ALS2, AMD1, AMDHD1, AMDHD2, AMIGO2, AMN1, AMOTL2, AMT, AMZ2,
AMZ2P1, ANAPC10, ANAPC13, ANAPC15, ANAPC16, ANAPC2, ANAPC5, ANAPC7, ANG, ANGEL1, ANGEL2, ANGPTL4, ANGPTL5, ANKFY1, ANKHD1, ANKHD1-EIF4EBP3, ANKIB1, ANKLE2, ANKMY2, ANKRA2, ANKRD1, ANKRD11, ANKRD13A, ANKRD13B, ANKRD13C,
ANKRD13C-DT, ANKRD18A, ANKRD24, ANKRD26, ANKRD27, ANKRD30BL, ANKRD35, ANKRD40, ANKRD46, ANKRD52, ANKRD54, ANKS1A, ANKZF1, ANLN, ANO6, ANP32A, ANP32B, ANP32E, ANTKMT, ANTXR1, ANXA1, ANXA11, ANXA2, ANXA2R, ANXA3,
ANXA4, AOPEP, AP1G1, AP2A1, AP2A2, AP2B1, AP2M1, AP2S1, AP3B1, AP3D1, AP3M1, AP3M2, AP3S1, AP3S2, AP4B1, AP4E1, AP4M1, AP4S1, AP5M1, AP5S1, AP5Z1, APBA3, APBB3, APEX1, API5,
APLF, APLP2, APMAP, APOBEC3B, APOE, APOH, APOL1, APOLD1, APOM, APPBP2, APPL2, APRT, APTX, AQP3, AQP5, AQR, ARB2A, ARB2BP, ARC, AREL1, ARF1, ARF3, ARF4, ARF6, ARFGAP2,
ARFIP2, ARG2, ARHGAP1, ARHGAP10, ARHGAP11A, ARHGAP11B, ARHGAP12, ARHGAP19, ARHGAP19-SLIT1, ARHGAP21, ARHGAP22, ARHGAP23, ARHGAP24, ARHGAP27, ARHGAP5, ARHGAP5-AS1, ARHGDIA, ARHGDIB, ARHGEF1, ARHGEF12, ARHGEF17, ARHGEF2, ARID1A, ARID2, ARID3A,
ARID3B, ARID4A, ARID4B, ARIH1, ARK2N, ARL1, ARL14, ARL14EP, ARL16, ARL2, ARL2-SNX15, ARL2BP, ARL4A, ARL4C, ARL4D, ARL5B, ARL6IP1, ARL6IP4, ARL6IP5, ARL6IP6, ARL8B, ARMC1, ARMC7, ARMC8, ARMCX5,
ARMCX5-GPRASP2, ARMH3, ARNT, ARPC1A, ARPC1B, ARPC3, ARPC4, ARPC4-TTLL3, ARPC5, ARPC5L, ARPP19, ARRB2, ARRDC3, ARRDC4, ARSL, ART4, ARV1, ASAH1, ASAP1, ASB16-AS1, ASB3, ASB5, ASB6, ASB7, ASB8,
ASB9, ASCC1, ASCC2, ASF1A, ASH1L, ASH2L, ASNSD1, ASPH, ASPHD1, ASPSCR1, ASXL1, ASXL2, ATAD2, ATAD2B, ATAD3A, ATAD5, ATE1, ATF1, ATF2, ATF3, ATF4, ATF5, ATF6, ATF6B, ATF7,
ATG101, ATG12, ATG13, ATG16L1, ATG16L2, ATG2A, ATG3, ATG5, ATG7, ATG9A, ATIC, ATL2, ATL3, ATN1, ATP1B1, ATP2A2, ATP2B4, ATP5F1B, ATP5F1E, ATP5IF1, ATP5MC1, ATP5MC2, ATP5MC3, ATP5ME, ATP5MF,
ATP5MF-PTCD1, ATP5MG, ATP5MJ, ATP5MK, ATP5PD, ATP6V0A1, ATP6V0D1, ATP6V1A, ATP6V1D, ATP6V1G1, ATP6V1G2, ATP6V1H, ATP7A, ATP8B2, ATP8B3, ATP9A, ATPAF2, ATPSCKMT, ATR, ATRAID, ATXN1, ATXN1L, ATXN2, ATXN2L, ATXN7L1,
ATXN7L2, ATXN7L3, ATXN7L3B, AUP1, AURKA, AURKAIP1, AURKB, AVPI1, AXDND1, AXL, AZIN1, B3GALNT2, B3GAT3, B3GNT1, B4GALNT1, B4GALT1, B4GALT4, B4GALT5, B9D1, B9D2, BABAM1, BABAM2, BACC1, BAG3, BANF1,
BANP, BASP1, BASP1-AS1, BAX, BAZ2A, BAZ2B, BBC3, BBIP1, BBOF1, BBS1, BBS10, BBS4, BBX, BCAM, BCAP29, BCAR1, BCAS3, BCAT2, BCDIN3D, BCKDHA, BCL10, BCL11B, BCL2A1, BCL2L1, BCL2L11,
BCL2L12, BCL2L2, BCL2L2-PABPN1, BCL3, BCL6, BCL7A, BCL7B, BCL9L, BCLAF1, BCO1, BCRP2, BCS1L, BDKRB1, BDNF-AS, BDP1, BECN1, BEND6, BET1L, BFAR, BFSP1, BHLHE40, BHLHE41, BICC1, BICD1, BICD2,
BICDL1, BIRC2, BIRC3, BIRC5, BIRC6, BKGD, BLCAP, BLM, BLMH, BLOC1S1, BLOC1S1-RDH5, BLOC1S2, BLOC1S3, BLOC1S5, BLOC1S5-TXNDC5, BLOC1S6, BLTP3B, BLVRB, BLZF1, BMAL2, BMF, BMPR1B, BMPR2, BMS1, BMS1P4,
BNC1, BNIP1, BNIP2, BNIP3L, BOC, BOD1L1, BOLA1, BOLA3, BOLA3-DT, BORCS5, BORCS7, BORCS7-ASMT, BORCS8, BORCS8-MEF2B, BPGM, BPNT1, BPTF, BRAP, BRCA1, BRD8, BRF2, BRI3BP, BRIP1, BRIX1, BRK1,
BRMS1, BROX, BRPF1, BRWD1, BRWD1-AS1, BSCL2, BSDC1, BTAF1, BTBD1, BTBD10, BTBD19, BTBD7, BTBD9, BTD, BTF3, BTG1, BTG3, BUB3, BUD23, BUD31, BYSL, BZW1, BZW2, C10orf88, C10orf90,
C10orf95, C11orf16, C11orf24, C11ORF48, C11orf58, C11orf68, C11orf71, C11orf86, C12orf43, C12orf57, C12orf60, C14orf119, C15orf40, C16orf46, C17orf100, C17orf58, C17orf75, C18orf63, C19orf12, C19orf25, C19orf33, C19orf47, C19orf48P, C19orf73, C1D,
C1GALT1, C1GALT1C1, C1orf216, C1orf220, C1orf35, C1orf56, C1orf74, C1R, C1RL, C1RL-AS1, C1S, C20orf141, C20orf203, C20orf96, C2CD3, C2CD5, C2orf42, C2orf68, C2orf76, C2orf78, C3orf18, C3orf38, C3orf52, C4orf51, C5,
C5orf15, C5orf24, C6orf52, C6orf62, C7orf25, C8G, C8orf33, C8orf44, C8orf44-SGK3, C8orf58, C8orf74, C9orf163, C9orf43, C9orf72, CA11, CA12, CA13, CA9, CAAP1, CAB39L, CABYR, CACNA1G, CACNA1H, CACNB3, CACNG6,
CACUL1, CACYBP, CAGE1, CALB2, CALCOCO2, CALD1, CALHM3, CALM2, CALM3, CALU, CAMK2D, CAMKMT, CAMLG, CAMTA1, CAMTA2, CAND1, CANX, CAP2, CAPG, CAPN1, CAPN10, CAPN15, CAPN2, CAPNS1, CAPRIN1,
CAPRIN2, CAPS2, CAPZA1, CAPZB, CARD16, CARD19, CARD6, CARD8, CARD8-AS1, CARF, CARMIL1, CARS2, CASC3, CASD1, CASKIN2, CASP10, CASP7, CASP9, CAST, CATIP, CATSPERD, CATSPERG, CATSPERZ, CAV1, CAV2,
CAVIN1, CAVIN2, CBARP, CBFB, CBLL1, CBLN3, CBX1, CBX3, CBX4, CBX5, CBX6, CBX8, CC2D1B, CCAR2, CCDC107, CCDC12, CCDC121, CCDC124, CCDC137, CCDC14, CCDC142, CCDC159, CCDC171, CCDC174, CCDC18,
CCDC184, CCDC186, CCDC191, CCDC198, CCDC25, CCDC38, CCDC40, CCDC43, CCDC47, CCDC57, CCDC59, CCDC61, CCDC7, CCDC71L, CCDC77, CCDC80, CCDC82, CCDC83, CCDC85B, CCDC86, CCDC87, CCDC88A, CCDC88C, CCDC9, CCDC90B,
CCDC97, CCDC9B, CCL2, CCL26, CCL27, CCN1, CCN2, CCN5, CCNB1, CCNC, CCND1, CCNG2, CCNI, CCNK, CCNL1, CCNT1, CCNYL1, CCPG1, CCS, CCT2, CCT3, CCT4, CCT5, CCT6A, CCT6A2P,
CCT6B, CCT7, CD109, CD14, CD151, CD160, CD164, CD274, CD2BP2, CD320, CD44, CD55, CD63, CD68, CD8A, CD9, CDC123, CDC14B, CDC25A, CDC25B, CDC25C, CDC26, CDC37, CDC37L1, CDC40,
CDC42BPG, CDC42EP2, CDC42EP3, CDC42EP4, CDC42SE1, CDC45, CDC6, CDC73, CDCA2, CDCA3, CDCA4, CDCA7, CDHR4, CDIP1, CDIPT, CDK1, CDK11A, CDK11B, CDK12, CDK13, CDK16, CDK19, CDK20, CDK2AP1, CDK2AP2,
CDK4, CDK5, CDK5RAP1, CDK5RAP2, CDK5RAP3, CDK9, CDKAL1, CDKL3, CDKN1B, CDKN2AIP, CDR2L, CEACAM18, CEACAM5, CEBPB, CEBPD, CEBPG, CEBPZ, CELSR3, CENATAC, CENPA, CENPE, CENPF, CENPH, CENPK, CENPL,
CENPN, CENPO, CENPP, CENPS, CENPS-CORT, CENPT, CENPU, CENPV, CEP120, CEP126, CEP131, CEP162, CEP170, CEP250, CEP290, CEP350, CEP44, CEP55, CEP57, CEP57L1, CEP63, CEP68, CEP85L, CEP89, CEP95,
CEP97, CERCAM, CERK, CERT1, CES2, CFAP20, CFAP36, CFAP418, CFAP52, CFAP68, CFAP97D1, CFDP1, CFL1, CFLAR, CGB1, CGB5, CGB7, CGB8, CGGBP1, CHAC2, CHAF1A, CHCHD4, CHCHD5, CHCHD7, CHD1L,
CHD2, CHD3, CHD8, CHD9, CHEK1, CHEK2, CHFR, CHI3L2, CHLSN, CHMP1A, CHMP1B, CHMP2A, CHMP2B, CHMP3, CHMP4A, CHMP4B, CHMP6, CHP1, CHPF2, CHRAC1, CHRNA9, CHRNB4, CHST11, CHSY1, CHTOP,
CIAO2A, CIAO2B, CIAO3, CIAPIN1, CIB1, CIC, CIDEC, CIDECP1, CIMIP6, CIP2A, CIPC, CISD1, CITED2, CITED4, CIZ1, CKAP2L, CKLF, CKLF-CMTM1, CKS1B, CKS2, CLASP1, CLASP2, CLASRP, CLCF1, CLCN3,
CLCN4, CLCN6, CLCN7, CLDN12, CLDN16, CLDN23, CLDN7, CLDND1, CLDND2, CLEC16A, CLEC2B, CLHC1, CLIP1, CLIP4, CLK1, CLK2, CLLU1, CLN3, CLNS1A, CLP1, CLPB, CLPTM1, CLPX, CLRN1, CLRN1-AS1,
CLSTN1, CLTB, CLTC, CLU, CLUH, CMC1, CMC2, CMIP, CMSS1, CMTM3, CMTR2, CNBP, CNIH4, CNN3, CNOT1, CNOT10, CNOT12, CNOT3, CNOT4, CNOT6, CNOT8, CNOT9, CNP, CNPPD1, CNPY2,
CNPY3, CNPY4, CNST, CNTD1, CNTN1, CNTROB, COA1, COA3, COA4, COA5, COA6, COASY, COG1, COG2, COG4, COG5, COG7, COG8, COIL, COL12A1, COL1A1, COL4A5, COL4A6, COL6A1, COL7A1,
COMMD1, COMMD10, COMMD2, COMMD4, COMMD5, COMMD6, COMMD9, COP1, COPA, COPB1, COPE, COPS2, COPS3, COPS4, COPS5, COPS6, COPS7A, COPS7B, COPS8, COPZ1, COQ10A, COQ10B, COQ2, COQ3, COQ4,
COQ5, COQ7, COQ8A, COQ8B, COQ9, CORO1C, CORO6, COTL1, COX10, COX11, COX14, COX15, COX16, COX20, COX5A, COX5B, COX6A1, COX6B1, COX7A2, COX7A2L, COX7B, COX7C, COX8A, COXFA4, COXFA4L2,
CP, CPA4, CPEB2, CPEB4, CPLX2, CPNE1, CPNE2, CPNE4, CPNE8, CPPED1, CPSF1, CPSF2, CPSF3, CPSF4, CPSF6, CPSF7, CRABP2, CRACR2B, CRADD, CRAT, CRBN, CRCP, CREB1, CREB3, CREB3L4,
CREBL2, CREBZF, CRELD1, CREM, CRIM1, CRIPT, CRK, CRKL, CRLF2, CRPPA, CRTAP, CRTC2, CRY1, CRYBB2P1, CRYZ, CRYZL1, CS, CSAD, CSE1L, CSF3, CSGALNACT2, CSKMT, CSNK1A1, CSNK1D, CSNK1E,
CSNK1G1, CSNK1G3, CSNK2A1, CSPP1, CSRNP1, CSTF1, CSTF2, CSTF2T, CSTF3, CSTPP1, CT62, CTBP2, CTC1, CTDNEP1, CTDSP1, CTDSPL2, CTNNA1, CTNNAL1, CTNNB1, CTNND1, CTNS, CTPS1, CTR9, CTSA, CTSC,
CTSS, CTTN, CTTNBP2NL, CTU1, CUEDC1, CUEDC2, CUL4A, CUL7, CUTA, CUTC, CWC25, CWC27, CWF19L1, CXCL1, CXCL2, CXCL8, CYB561A3, CYB561D2, CYB5B, CYB5D1, CYB5D2, CYB5R3, CYB5R4, CYBA, CYBC1,
CYC1, CYCS, CYFIP1, CYP1B1, CYP24A1, CYP2A6, CYP2B7P, CYP2R1, CYP2S1, CYP3A5, CYP51A1, CYREN, CYRIB, CYTH1, CYTH2, CYTOR, DAB2, DACT3, DAGLB, DALRD3, DANCR, DAP3, DAPK3, DARS1, DARS2,
DAW1, DAZAP1, DAZAP2, DBF4B, DBI, DBIL5P, DBP, DCAF1, DCAF10, DCAF11, DCAF12, DCAF13, DCAF17, DCAF6, DCAF7, DCAF8, DCAKD, DCBLD2, DCDC1, DCLRE1A, DCLRE1B, DCLRE1C, DCP1A, DCP1B, DCPH1,
DCPS, DCTN1, DCTN4, DCTN6, DCTPP1, DCUN1D3, DDA1, DDAH1, DDB1, DDB2, DDI2, DDIT3, DDIT4, DDN, DDRGK1, DDX1, DDX10, DDX11L2, DDX18, DDX19A, DDX20, DDX21, DDX23, DDX27, DDX28,
DDX31, DDX39B, DDX3X, DDX3Y, DDX41, DDX42, DDX46, DDX47, DDX49, DDX5, DDX50, DDX51, DDX54, DDX55, DDX56, DDX59, DDX6, DDX60L, DEAF1, DECR1, DECR2, DEDD, DEDD2, DEGS1, DEGS2,
DEMA1, DENND3, DENND4A, DENND5B, DENR, DEPDC1B, DEPTOR, DERA, DERL2, DESI1, DET1, DEXI, DGAT1, DGKA, DGKD, DGUOK, DHCR24, DHDDS, DHFR2, DHPS, DHRS1, DHRS13, DHRS3, DHRS4L1, DHRSX,
DHTKD1, DHX29, DHX30, DHX32, DHX33, DHX34, DHX36, DHX38, DHX40, DHX57, DHX8, DIABLO, DIAPH1, DICER1, DICER1-AS1, DIMT1, DIPK1B, DIPK2A, DIRAS1, DIRC1, DIS3L, DISC1, DISP1, DKFZP434J0226, DKK1,
DKKL1, DLD, DLEU2, DLG4, DLGAP5, DLST, DLX1, DLX3, DLX4, DMAC2, DMAP1, DMBX1, DMPK, DMTF1, DMXL1, DMXL2, DNAAF10, DNAAF19, DNAAF2, DNAAF3, DNAAF4-CCPG1, DNAAF9, DNAI4, DNAJA2, DNAJA3,
DNAJB1, DNAJB11, DNAJB12, DNAJB2, DNAJB3P, DNAJB4, DNAJB9, DNAJC14, DNAJC16, DNAJC2, DNAJC22, DNAJC24, DNAJC25, DNAJC25-GNG10, DNAJC27, DNAJC27-AS1, DNAJC30, DNAJC5B, DNAJC7, DNAJC8, DNAJC9, DNAJC9-AS1, DNLZ, DNM1, DNM1L,
DNMBP, DNMT1, DNTTIP2, DOCK5, DOHH, DOLK, DOLPP1, DOT1L, DPAGT1, DPCD, DPF1, DPH1, DPH3, DPH7, DPM1, DPM2, DPM3, DPP3, DPP8, DPP9, DPY19L3, DPY19L4, DPY30, DR1, DRAM1,
DRAP1, DRC10, DRC3, DRC8, DRG2, DSN1, DST, DSTN, DSTYK, DTL, DTNB, DUS1L, DUS2, DUS4L, DUSP1, DUSP10, DUSP14, DUSP16, DUSP23, DUSP28, DUSP3, DUSP4, DUSP5, DUSP6, DVL2,
DXO, DYNC1H1, DYNC1I2, DYNC2I2, DYNC2LI1, DYNLL1, DYNLL2, DYNLRB1, DYNLT4, DYRK1B, DZANK1, DZIP3, E2F5, E2F6, EAF1, EARS2, EBAG9, EBF1, EBI3, ECD, ECE2, ECH1, ECI1, ECM1, ECPAS,
EDC4, EDEM1, EDEM2, EDN1, EDN2, EDN3, EED, EEF1A1, EEF1A2, EEF1AKMT2, EEF1AKMT3, EEF1B2, EEF1D, EEF1G, EEF2, EEF2K, EEIG1, EFCAB11, EFCAB13, EFCAB7, EFHD1, EFL1, EFNA1, EFNA5, EFR3B,
EFTUD2, EGLN1, EGLN2, EGR1, EGR2, EHBP1L1, EHD1, EHD2, EHD3, EID2B, EID3, EIF1, EIF1AD, EIF1B, EIF2A, EIF2AK1, EIF2B1, EIF2B2, EIF2B3, EIF2B4, EIF2D, EIF2S1, EIF2S2, EIF2S3, EIF3A,
EIF3B, EIF3D, EIF3E, EIF3F, EIF3G, EIF3H, EIF3I, EIF3J, EIF3K, EIF3M, EIF4A1, EIF4A2, EIF4A3, EIF4B, EIF4E, EIF4E2, EIF4G2, EIF5, EIF5A, EIF5A2, EIF5B, EIF6, EIPR1, ELAC2, ELAVL3,
ELF1, ELF3, ELF5, ELK3, ELL, ELL2, ELMOD3, ELOC, ELOVL7, ELP1, ELP3, ELP5, ELP6, EMC1, EMC10, EMC2, EMC3, EMC4, EMC6, EMC7, EME1, EME2, EMG1, EML2, EMP1,
EMP3, EMSY, ENAH, ENC1, ENDOG, ENDOV, ENGASE, ENKUR, ENO1, ENO1-AS1, ENO2, ENO3, ENOX2, ENSA, ENTPD2, ENTPD5, ENTPD6, ENY2, EOLA1, EOLA2, EP300, EPAS1, EPB41L4A-AS1, EPC1, EPCAM,
EPCIP-AS1, EPDR1, EPHA2, EPHB4, EPM2AIP1, EPN1, EPOP, EPRS1, EPS8, EPS8L2, ERAL1, ERAP1, ERBB2, ERBB3, ERBIN, ERC1, ERCC1, ERCC3, ERCC4, ERCC6L, ERCC6L2, ERCC6L2-AS1, ERF, ERGIC2, ERH,
ERI1, ERI2, ERICH6, ERLEC1, ERLIN1, ERLIN2, ERLN, ERP29, ERP44, ERRFI1, ESCO2, ESF1, ESPL1, ESR2, ESRP2, ESRRA, ESYT1, ESYT2, ETAA1, ETF1, ETFA, ETFB, ETHE1, ETNK1, ETV4,
ETV5, ETV6, EVI2B, EWSR1, EXD1, EXD2, EXD3, EXO1, EXOC3L4, EXOC5, EXOC7, EXOC8, EXOG, EXOSC4, EXOSC5, EXOSC6, EXOSC8, EXOSC9, EYA3, EZH1, EZR, F11R, F2, F2R, F2RL1,
F2RL2, F3, FAAP100, FAAP20, FAAP24, FADD, FADS1, FADS2, FADS3, FAF2, FAHD1, FAIM, FAM111A, FAM111B, FAM133B, FAM149B1, FAM161A, FAM162A, FAM168A, FAM184A, FAM201A, FAM216A, FAM219B, FAM220A, FAM53C,
FAM76B, FAM86EP, FANCC, FANCD2, FANCF, FANCG, FANCI, FANCL, FANCM, FARP2, FARS2, FARSB, FASN, FASTKD1, FASTKD2, FASTKD4, FASTKD5, FAU, FBF1, FBL, FBXL15, FBXL17, FBXL18, FBXL19, FBXL19-AS1,
FBXL6, FBXL8, FBXL9P, FBXO11, FBXO15, FBXO17, FBXO22, FBXO24, FBXO27, FBXO28, FBXO33, FBXO34, FBXO36, FBXO38, FBXO4, FBXO45, FBXO46, FBXO47, FBXO48, FBXO5, FBXO7, FBXO8, FBXW11, FBXW2, FBXW4,
FBXW5, FBXW7, FBXW8, FCF1, FCGBP, FCHO2, FCHSD2, FCRLB, FDPS, FDX2, FDXACB1, FDXR, FEM1A, FEM1B, FEN1, FER, FERMT1, FERMT2, FERRY3, FES, FGA, FGB, FGD6, FGF2, FGFBP3,
FGFR1OP2, FGL1, FHOD1, FIBP, FIGLA, FIGN, FIGNL1, FIMP1, FIRRM, FIS1, FIZ1, FJX1, FKBP10, FKBP14, FKBP1A, FKBP1A-SDCBP2, FKBP2, FKBP3, FKBP7, FKBPL, FLACC1, FLAD1, FLCN, FLII, FLJ13224,
FLJ42351, FLNB, FLNC, FLRT3, FLVCR1, FLVCR1-DT, FLYWCH2, FMC1, FMNL2, FN1, FNBP4, FNIP1, FNTA, FNTB, FOS, FOSB, FOSL1, FOSL2, FOXA1, FOXA2, FOXA3, FOXJ3, FOXK2, FOXN2, FPGS,
FPGT, FPGT-TNNI3K, FRA10AC1, FRAT1, FRG1, FRK, FRMD5, FSAF1, FSD1L, FSTL3, FTH1, FTL, FTLP10, FTSJ3, FTX, FUBP1, FUBP3, FUCA2, FUNDC2, FURIN, FUS, FUT2BP, FUT8, FUZ, FXN,
FXR2, FXYD2, FXYD5, FXYD7, FZD1, FZD2, FZD4, G3BP1, G6PC3, G6PD, GAA, GAB2, GABARAP, GABARAPL1, GABPB1, GABPB1-IT1, GABPB2, GABRA5, GADD45A, GADD45B, GADD45GIP1, GAL3ST1, GALE, GALK1, GALK2,
GALM, GALNT10, GALNT13, GALNT4, GANC, GAPDH, GARIN2, GARIN5A, GARS1, GART, GAS2L1, GAS5, GATA3, GATAD1, GATAD2B, GATB, GATC, GBA1, GBE1, GBF1, GBP2, GCC2, GCFC2, GCLC, GCLM,
GCN1, GCNT2, GCNT3, GDF15, GDF9, GDI2, GDPD4, GDPGP1, GEM, GEMIN4, GEMIN6, GEMIN7, GEMIN8P4, GEN1, GET3, GFAP, GFM1, GFM2, GGA1, GGA3, GGCT, GGCX, GGN, GGNBP2, GGPS1,
GHITM, GHRLOS, GID4, GIGYF2, GIN1, GINM1, GINS3, GIPR, GIT1, GJA1, GJC1, GLA, GLB1, GLB1L, GLCE, GLDC, GLG1, GLI1, GLIPR1L2, GLIS2, GLIS3, GLO1, GLOD4, GLRX, GLRX2,
GLRX3, GLS, GLTPD2, GLUD1, GLYCTK, GLYR1, GMDS, GMEB1, GMEB2, GMFB, GMNN, GMPR2, GNA12, GNA13, GNAI1, GNB2, GNG11, GNG12, GNG3, GNG5, GNGT1, GNL3, GNL3L, GNPAT, GNPDA1,
GNPNAT1, GNPTG, GOLGA1, GOLGA3, GOLGA5, GOLGB1, GOLM1, GOLM2, GOLPH3, GOLT1A, GON4L, GON7, GORAB, GORASP1, GORASP2, GOSR1, GOSR2, GOT1, GPAA1, GPAT3, GPATCH1, GPATCH2, GPATCH4, GPATCH8, GPBP1,
GPBP1L1, GPC1, GPC6, GPD1L, GPD2, GPER1, GPHN, GPKOW, GPN1, GPN3, GPR107, GPR108, GPR155, GPR158, GPR20, GPR3, GPR39, GPR87, GPRC5A, GPRC5C, GPS2, GPX4, GPX8, GRAMD1A, GRAMD2A,
GRB2, GRB7, GRIN2D, GRK5, GRK6, GRN, GRPEL2, GRSF1, GRWD1, GSDMD, GSDME, GSE1, GSK3A, GSK3B, GSPT1, GSS, GSTA4, GSTCD, GSTO2, GSTP1, GSTZ1, GTF2A1, GTF2B, GTF2E1, GTF2H1,
GTF2H3, GTF2I, GTF3A, GTF3C2, GTF3C3, GTF3C4, GTF3C5, GTPBP1, GTPBP10, GTPBP2, GTPBP8, GUCA2A, GUCD1, GUK1, GULP1, GUSB, GXYLT1, GXYLT2, GYG1, GYS1, H1-10, H1-10-AS1, H1-2, H1-3, H1-4,
H2AC11, H2AC12, H2AC15, H2AC17, H2AC20, H2AC21, H2AC25, H2AC4, H2AC6, H2AJ, H2AX, H2AZ1, H2AZ2, H2BC11, H2BC12, H2BC15, H2BC17, H2BC18, H2BC21, H2BC26, H2BC4, H2BC5, H3-3A, H3-3B, H3C1,
H3C12, H3C13, H3C2, H3P6, H4C1, H4C16, H4C2, H4C3, H4C4, H4C5, H4C8, H4C9, HACD2, HACL1, HADHA, HADHB, HAGH, HAP1, HAPSTR1, HARBI1, HARS1, HARS2, HAS2, HAS2-AS1, HAS3,
HASPIN, HAUS2, HAUS4, HAUS5, HAUS6, HAVCR1, HAX1, HBEGF, HBP1, HBQ1, HCFC1, HCFC2, HCG11, HCG25, HCRT, HDAC1, HDAC2, HDAC4, HDAC7, HDAC8, HDDC3, HDGF, HDLBP, HEATR1, HEATR5A,
HEBP2, HECTD1, HECTD3, HEG1, HELLS, HELQ, HELZ, HEMK1, HERC1, HERC5, HES1, HES4, HES7, HEXA, HEXA-AS1, HEXB, HEXIM1, HEXIM2, HGD, HGS, HGSNAT, HHAT, HHIPL2, HIBADH, HIBCH,
HIC1, HID1, HIF1A, HIF1AN, HIGD2A, HIGD2B, HIKESHI, HILPDA, HINT1, HINT2, HINT3, HIP1R, HIPK3, HIRA, HIRIP3, HIVEP1, HJURP, HKDC1, HLTF, HM13, HMBS, HMG20A, HMG20B, HMGA1, HMGA2

Gene list: FOSL2_A549_hg19_2
